Compound: GNF-Pf-117
Species: Homo sapiens
Database: Probes & Drugs

Targets (4):
- ALDH1A1 (aldehyde dehydrogenase 1 family member A1): biochemical pActivity 4.3
- HPGD (15-hydroxyprostaglandin dehydrogenase): biochemical pActivity 4.45
- RORC (RAR related orphan receptor C): biochemical pActivity 4.55
- TUBB2B (tubulin beta 2B class IIb): biochemical pActivity 5.89
